Organism: Candidozyma auris
Source: Gene Ontology annotations
Aspect: molecular function
Evidence codes: IEA electronic annotation

Genes annotated directly (2):
- B9J08_004965: contributes to, IEA
- B9J08_004601: contributes to, IEA

GO term: CDP reductase activity
Catalysis of the reaction: dCDP + thioredoxin disulfide + H2O = CDP + thioredoxin.
Identifier: GO:0051063
Parent terms: is a ribonucleoside-diphosphate reductase activity, thioredoxin disulfide as acceptor
